Streptomyces vinaceus: curated Gene Ontology annotations
Source: UniProt-GOA
Evidence codes: IDA direct assay

2-oxoglutarate-dependent dioxygenase activity (molecular function, GO:0016706)
- vioC (Alpha-ketoglutarate-dependent L-arginine hydroxylase): enables, IDA PMID:19490124

amidine-lyase activity (molecular function, GO:0016842)
- vioD (Capreomycidine synthase): enables, IDA PMID:15368582

antibiotic biosynthetic process (biological process, GO:0017000)
- vioC: involved in, IDA PMID:15368582
- vioD: involved in, IDA PMID:15368582
